Gene list: Negative Regulation of Potassium Ion Transmembrane Transport (GO:1901380)
Species: Homo sapiens
Database: Enrichr library GO Biological Process 2026
Set type: genes annotated to a Gene Ontology biological process
Resource: http://www.geneontology.org/

Genes (9):
BIN1, CAV1, CAV3, KCNE3, KCNE5, KCNH2, NEDD4, NEDD4L, WWP2
